mmu-miR-301a-5p
Mus musculus, DIANA-TarBase v9

Targets supported by HITS-CLIP (5):
- Ncoa3 (nuclear receptor coactivator 3)
- Gimap7 (GTPase, IMAP family member 7)
- Arhgap45 (Rho GTPase activating protein 45)
- Gabpb2 (GA repeat binding protein, beta 2)
- Ctdsp2 (CTD small phosphatase 2)
